# negative regulation of inflammatory response to wounding

Organism: Canis lupus familiaris
Source: Gene Ontology annotations
Aspect: biological process
Evidence codes: IEA electronic annotation

Any process that stops, prevents, or reduces the frequency, rate or extent of the inflammatory response to wounding.

Genes annotated directly: involved in, IEA (4):
DSG2, EXTL3, IL33, STAT3

Identifier: GO:0106015
Parent terms: is a negative regulation of inflammatory response; is a regulation of inflammatory response to wounding; is a negative regulation of response to wounding
Regulates: negatively regulates inflammatory response to wounding
